# hemopoiesis (GO:0030097)

Organism: Danio rerio
Source: FishEnrichr library GO Biological Process 2018
Set type: genes annotated to a Gene Ontology biological process

Genes (51):
- acvr1l (activin A receptor, type 1 like)
- akap10 (A-kinase anchoring protein 10)
- armc6 (armadillo repeat containing 6)
- ash2l (ash2 like, histone lysine methyltransferase complex subunit)
- bmper (BMP binding endothelial regulator)
- cobll1b (cordon-bleu WH2 repeat protein like 1b)
- crebbpa (CREB binding lysine acetyltransferase a)
- csf3a (colony stimulating factor 3 (granulocyte) a)
- csf3b (colony stimulating factor 3 (granulocyte) b)
- eaf1 (ELL associated factor 1)
- etnppl (ethanolamine-phosphate phospho-lyase)
- gar1 (GAR1 ribonucleoprotein)
- gata1a (GATA binding protein 1a)
- gfi1b (growth factor independent 1B transcriptional repressor)
- glrx5 (glutaredoxin 5 homolog (S. cerevisiae))
- haus3 (HAUS augmin like complex subunit 3)
- hdac1 (histone deacetylase 1)
- hdac6 (histone deacetylase 6)
- hspa9 (heat shock protein family A (Hsp70) member 9)
- ifng1 (interferon gamma 1)
- ing4 (inhibitor of growth family, member 4)
- irak3 (interleukin 1 receptor associated kinase 3)
- kalrna (kalirin RhoGEF kinase a)
- kalrnb (kalirin RhoGEF kinase b)
- klf17 (KLF transcription factor 17)
- mbd3b (methyl-CpG binding domain protein 3b)
- metap2b (methionyl aminopeptidase 2b)
- myb (MYB proto-oncogene, transcription factor)
- myct1a (myc target 1a)
- notch1a (notch receptor 1a)
- notch1b (notch receptor 1b)
- parn (poly(A)-specific ribonuclease (deadenylation nuclease))
- prdm12b (PR domain containing 12b)
- prdm16 (PR domain containing 16)
- prrc2c (proline-rich coiled-coil 2C)
- ptena (phosphatase and tensin homolog A)
- ptenb (phosphatase and tensin homolog B)
- rcor1 (REST corepressor 1)
- selplg (selectin P ligand)
- smyd5 (SMYD family member 5)
- snx5 (sorting nexin 5)
- tbpl2 (TATA box binding protein like 2)
- tfr1a (transferrin receptor 1a)
- topbp1 (DNA topoisomerase II binding protein 1)
- tp53 (tumor protein p53)
- trim2a (tripartite motif containing 2a)
- trim33 (tripartite motif containing 33)
- twsg1b (twisted gastrulation BMP signaling modulator 1b)
- vhl (von Hippel-Lindau tumor suppressor)
- waslb (WASP like actin nucleation promoting factor b)
- znf574 (zinc finger protein 574)
